# PMC7418995-pone.0235501.s004.docx-0-Genes That Are Down-Regulated In VTE And Up-Regulated In CVD CVD VTE

Organism: Homo sapiens
Source: Enrichr library Rummagene signatures
Set type: gene sets mined from supplementary tables of open-access papers
Resource: https://rummagene.com/

Labelled up (54):
- ANPEP (alanyl aminopeptidase, membrane)
- TSC22D3 (TSC22 domain family member 3)
- H1-10 (H1.10 linker histone)
- JUND (JunD proto-oncogene, AP-1 transcription factor subunit)
- GRAPL (GRB2 related adaptor protein like)
- TAB2 (TGF-beta activated kinase 1 (MAP3K7) binding protein 2)
- LSM14B (LSM family member 14B)
- PACSIN2 (protein kinase C and casein kinase substrate in neurons 2)
- MAPKAPK2 (MAPK activated protein kinase 2)
- ICAM1 (intercellular adhesion molecule 1)
- CBX4 (chromobox 4)
- MEF2D (myocyte enhancer factor 2D)
- VAMP2 (vesicle associated membrane protein 2)
- RAB5C (RAB5C, member RAS oncogene family)
- PPIF (peptidylprolyl isomerase F)
- TLN1 (talin 1)
- RHOB (ras homolog family member B)
- TET3 (tet methylcytosine dioxygenase 3)
- MCL1 (MCL1 apoptosis regulator, BCL2 family member)
- MAP4K2 (mitogen-activated protein kinase kinase kinase kinase 2)
- SORBS3 (sorbin and SH3 domain containing 3)
- TRIM28 (tripartite motif containing 28)
- EHD1 (EH domain containing 1)
- PELI1 (pellino E3 ubiquitin protein ligase 1)
- TSPYL2 (TSPY like 2)
- RFX2 (regulatory factor X2)
- RAB21 (RAB21, member RAS oncogene family)
- TAF6 (TATA-box binding protein associated factor 6)
- CAPN15 (calpain 15)
- AOC3 (amine oxidase copper containing 3)
- GRAP (GRB2 related adaptor protein)
- ACSL1 (acyl-CoA synthetase long chain family member 1)
- ARHGDIA (Rho GDP dissociation inhibitor alpha)
- SF3A1 (splicing factor 3a subunit 1)
- ALPL (alkaline phosphatase, biomineralization associated)
- RARA (retinoic acid receptor alpha)
- GRK2 (G protein-coupled receptor kinase 2)
- ELAPOR1 (endosome-lysosome associated apoptosis and autophagy regulator 1)
- SF3B2 (splicing factor 3b subunit 2)
- PIM2 (Pim-2 proto-oncogene, serine/threonine kinase)
- SRSF5 (serine and arginine rich splicing factor 5)
- CIC (capicua transcriptional repressor)
- DAZAP2 (DAZ associated protein 2)
- BACH1 (BTB domain and CNC homolog 1)
- CNN2 (calponin 2)
- PADI4 (peptidyl arginine deiminase 4)
- MMP9 (matrix metallopeptidase 9)
- ANAPC2 (anaphase promoting complex subunit 2)
- CHMP1B (charged multivesicular body protein 1B)
- CD5 (CD5 molecule)
- ITGAX (integrin subunit alpha X)
- FFAR2 (free fatty acid receptor 2)
- SLC6A6 (solute carrier family 6 member 6)
- PELI2 (pellino E3 ubiquitin protein ligase family member 2)

Study: PMC7418995
